Pathway: CD4 T cell receptor signaling-JNK cascade
Species: Homo sapiens
Database: INOH, ConsensusPathDB

Genes (57):
CALM1 CALM2 CALM3 CD247 CD28 CD3D CD3E CD3G CD4 CD80 CD86 FOS FOSB FOSL1 FOSL2 HLA-DPA1 HLA-DPB1 HLA-DQA1 HLA-DQA2 HLA-DQB1 HLA-DQB2 HLA-DRA HLA-DRB1 HLA-DRB3 HLA-DRB4
ITK ITPR1 ITPR3 JUN LAT LCK MAP2K1 MAP2K2 MAPK1 MAPK10 MAPK3 MAPK8 MAPK9 PLCG1 PLCG2 PPP3CA PPP3CB PPP3CC PPP3R1 PRKCQ RAC1 RAC2 RAC3 RASGRP1 TRAC
TRAV19 TRAV29DV5 TRAV8-4 TRBC1 TRBV12-3 TRBV7-9 ZAP70
